abnormal protein complex binding
Schizosaccharomyces pombe, PomBase single-locus phenotype annotations

A molecular function phenotype in which the binding of one protein to a protein complex is abnormal. The protein whose binding to the protein complex is affected may be encoded by the mutated gene, or may be encoded by a different gene.

Identifier: FYPO:0003591
Parent terms: is a abnormal protein-protein interaction
Child terms with annotated genes: decreased actin filament binding (4); increased anaphase-promoting complex binding (1); decreased proteasome core complex binding (1); abolished MCM complex binding (1); abolished CCR4-NOT complex binding (1); abolished MTREC complex binding (1); abolished nuclear MIS12/MIND complex binding (1); decreased mitotic checkpoint complex binding (1); abolished CLRC complex binding (1); abolished Lsm2-8 complex binding (1); decreased Lsm2-8 complex binding (1)

Genes whose perturbation gives this phenotype (1):
- spc7 (outer kinetochore KNL network protein, KNL-1 family member, blinkin, Spc7): spc7-12TA (amino_acid_mutation, Not assayed or wild type, Co-immunoprecipitation experiment) PMID:22660415

Further genes annotated to more specific terms (12):
adf1, apc14, cdc12, cdc23, cnp3, fim1, mmi1, mts4, naa25, pof8, stc1, ubc11
